Organism: Caenorhabditis elegans
Source: Alliance of Genome Resources disease annotations
Evidence codes: IEA electronic annotation

Associated genes (3):
- dsh-1 (DiSHevelled related): implicated via orthology, IEA based on DVL1 (Hsa)
- dsh-2 (DiSHevelled related): implicated via orthology, IEA based on DVL1 (Hsa)
- mig-5 (Segment polarity protein dishevelled homolog mig-5): implicated via orthology, IEA based on DVL1 (Hsa)

Disease: autosomal dominant Robinow syndrome 2
A Robinow syndrome characterized by autosomal dominant inheritance of mesomelic limb shortening, genital hypoplasia, and distinctive facial features that has material basis in heterozygous mutation in the DVL1 gene on chromosome 1p36.
Identifier: DOID:0060765
Synonyms: DRS2; DVL1-RELATED CONDITION
Parent terms: is a autosomal dominant disease; is a Robinow syndrome
